Metaplastic cells, Pancreas
Mus musculus, singleCellBase

Papers: Single-cell transcriptomes of pancreatic preinvasive lesions and cancer reveal acinar metaplastic cells heterogeneity
Tissue: Pancreas

Markers, PMID 32908137 (1):
- Sox9 (SRY (sex determining region Y)-box 9)
